positive regulation of focal adhesion assembly
Bos taurus, Gene Ontology annotations

Any process that activates or increases the frequency, rate or extent of focal adhesion assembly, the establishment and maturation of focal adhesions.

Identifier: GO:0051894
Synonyms: up regulation of focal adhesion formation; up-regulation of focal adhesion formation; upregulation of focal adhesion formation
Parent terms: is a positive regulation of cell-matrix adhesion; is a regulation of focal adhesion assembly; is a positive regulation of cell-substrate junction organization; is a positive regulation of cell junction assembly
Regulates: positively regulates focal adhesion assembly
Aspect: biological process
Evidence codes: IDA direct assay; IEA electronic annotation; ISS sequence or structural similarity

Genes annotated directly (4):
- ROCK1 (Rho associated coiled-coil containing protein kinase 1): involved in, IEA; ISS
- HRG (histidine rich glycoprotein): involved in, IEA; ISS
- SFRP1 (secreted frizzled related protein 1): involved in, IDA PMID:18156211
- PPM1F (protein phosphatase, Mg2+/Mn2+ dependent 1F): involved in, ISS; IEA

Genes annotated directly: involved in, IEA (10):
NRP1, PTPRJ, ABL1, COL16A1, ANKRD28, S100A10, WNT4, KDR, RAC1, THY1

Genes annotated directly: involved in, ISS (4):
VEGFA, MYOC, TEK, ITGB1BP1
